Organism: Homo sapiens
Source: GeneSigDB
Tissue: Stem Cell
Study organism: Human
Platform: OPERON_HUMANv3
Source paper: PMID 17213807, Table11

Genes (37):
- ABL2 (ABL proto-oncogene 2, non-receptor tyrosine kinase)
- ADAMTS13 (ADAM metallopeptidase with thrombospondin type 1 motif 13)
- AHR (aryl hydrocarbon receptor)
- AHRR (aryl hydrocarbon receptor repressor)
- ANKRD11 (ankyrin repeat domain 11)
- ARHGAP23 (Rho GTPase activating protein 23)
- ARHGEF5 (Rho guanine nucleotide exchange factor 5)
- BBC3 (BCL2 binding component 3)
- DDIT3 (DNA damage inducible transcript 3)
- GADD45B (growth arrest and DNA damage inducible beta)
- HILPDA (hypoxia inducible lipid droplet associated)
- ITGB2 (integrin subunit beta 2)
- KIT (KIT proto-oncogene, receptor tyrosine kinase)
- MAP3K8 (mitogen-activated protein kinase kinase kinase 8)
- MAPK15 (mitogen-activated protein kinase 15)
- MDM2 (MDM2 proto-oncogene)
- MME (membrane metalloendopeptidase)
- MMP1 (matrix metallopeptidase 1)
- MRRF (mitochondrial ribosome recycling factor)
- PIK3R1 (phosphoinositide-3-kinase regulatory subunit 1)
- PPP1R15A (protein phosphatase 1 regulatory subunit 15A)
- PPP1R3C (protein phosphatase 1 regulatory subunit 3C)
- PPP5C (protein phosphatase 5 catalytic subunit)
- PRKCB (protein kinase C beta)
- RAB27B (RAB27B, member RAS oncogene family)
- RAB2B (RAB2B, member RAS oncogene family)
- RAB40B (RAB40B, member RAS oncogene family)
- RP11-1280I22.1
- SEMA3B (semaphorin 3B)
- SEMA3C (semaphorin 3C)
- SEMA4F (ssemaphorin 4F)
- SEMA6A (semaphorin 6A)
- SEMA6D (semaphorin 6D)
- SPARC (secreted protein acidic and cysteine rich)
- SPARCL1 (SPARC like 1)
- TGFBR2 (transforming growth factor beta receptor 2)
- TP53TG3 (TP53 target 3)

Signature: StemCell_Shi07_38genes
Table 1. Genes differentially regulated in glioma cells expressing SPARC siRNA compared to non-targeting siRNA Abbreviation: SPARC  secreted protein acidic and rich in cysteine. Total RNA was extracted from 107 U373MG or D54MG cells transfected with siRNA directed against SPARC or non-targeting siRNA. Genes similarly regulated by loss of SPARC expression between the two glioma lines are displayed. Spotted array studies were completed at the Duke University Microarray Facility.
